Disease: microcephaly, epilepsy, and diabetes syndrome 2
Species: Homo sapiens
Database: Rat Genome Database disease ontology annotations
Description: A microcephaly, epilepsy, and diabetes syndrome that has material basis in homozygous mutation in the YIPF5 gene on chromosome 5q31.
Identifier: DOID:0070831
Synonyms: MEDS2
Parent terms: is a microcephaly, epilepsy, and diabetes syndrome
Evidence codes: IAGP association of genotype and phenotype

Genes annotated directly (1):
- YIPF5 (Yip1 domain family member 5): IAGP from ClinVar; IAGP from OMIM; IAGP from ClinVar PMID:25741868
